Organism: Homo sapiens
Source: Harmonizome dataset InterPro Predicted Protein Domain Annotations
Set type: protein domain
Association: protein-protein domain associations by sequence similarity to domain signatures
Measurement: association by computational motif search

Genes (8):
RTBDN, HHIP, FOLR2, FOLR1, HHIPL2, FOLR3, IZUMO1R, HHIPL1

Set: Folate receptor-like
Link: https://www.ebi.ac.uk/interpro/entry/IPR018143
